Gene set: RL95-2
Species: Homo sapiens
Database: Enrichr library DepMap CRISPR GeneDependency CellLines 2023
Set type: genes whose CRISPR knockout reduces the fitness of a cancer cell line
Resource: https://depmap.org/

Genes (489):
NDUFB5, TMEM167A, METTL15, ABHD17A, CNOT9, ERBB3, MRPL40, H2AC7, NDUFS3, RAB7A, ATP5MG, SCO2, CHMP1A, RPSA, EEF1A1, HNRNPA1L2, FASN, CEP350, CDC25B, CIAO2A, TMEM11, POLG, MRPS35, MRPS9, AIFM1,
TEAD1, GLRX5, GATC, GPATCH8, CAND1, RGPD4, VPS45, IBA57, TEN1, RPIA, ENDOG, DARS2, RBSN, ZC3H3, ATP5PF, GAB1, MRPL16, GOLGA8R, NDUFA2, PAK2, RCC1L, TFB1M, ARID2, MRPS6, MRPL28,
EGFR, DMAC2, ZNF468, TIMMDC1, POLQ, PTMS, WDR70, SLC25A26, MARCHF9, HNRNPA1, WAC, RHOF, CDIN1, CTDNEP1, UVRAG, H2BC3, IER3IP1, MTFMT, FAM50A, TRIM28, ACACA, MED24, FAAP24, CMC1, MRPL19,
TRIR, MRPL22, PPA2, PSD4, MRPS28, GCSH, H4C9, NUP58, TAF1D, RPL35A, TEFM, TEAD3, EXOC8, COQ5, YJEFN3, COX6C, RAB3GAP2, CEND1, CASC3, MBTD1, JMJD6, LCE1B, IL9R, COXFA4, ALG8,
MAF1, BLM, DNAJB6, MRPS27, MARCHF5, ERBB2, MRPS17, NARS2, GOLGA6D, MRPS33, SPATA31A7, MRPS7, NRDC, KLF4, CA5A, DUXA, PTDSS1, ZFP36L2, RARS2, CARS2, KRT8, MZF1, GOLGA6L6, DCP2, ATP5PO,
CHTF8, DDX1, H2AC25, SLC25A19, NXT1, TSLIG3B, PDE6G, RPL13A, COG2, WARS2, PTGES3, TUFM, COA5, ATP5ME, SOS1, PDS5A, RRAGC, COX11, ZNF696, SRD5A3, RPL36A, OR10A4, MRPL13, DDX28, BAP1,
NSMCE4A, PRORP, SDHB, BIRC6, LAMTOR4, MRPS25, BRCA2, RNF25, MRPL23, HSF1, COX10, PXN, PDSS1, RPS10, SLC25A51, IMMT, DNLZ, SPAG5, MLX, MICOS13, C1QBP, LCE1F, SLC25A41, ARF6, RBFA,
MRPS31, RTN4IP1, SLC4A7, MRPL50, RMI2, BRIP1, TMEM242, NGRN, LCE2C, SLC31A1, RRN3, ORC3, CXCL1, SSBP1, KRTAP21-1, CCDC137, MRPL48, CCDC102A, CTRB2, ACAD9, EMC2, ADAT3, TRUB2, UBB, BET1,
SHC1, MRPL14, NDUFA3, IGLON5, RRAGB, NSRP1, DHX30, NDUFB6, ABHD11, NDUFB8, CBX1, KIF14, ENO1, ATXN10, NSMCE2, CEP152, POLG2, NDUFB2, UQCRQ, SLC35B2, RNF40, NCOR1, NAA35, RPL21, MRPS15,
DHX35, COA7, UBA6, COG7, CARM1, TRMT10C, SDHAF2, COX6B1, PARS2, RPS2, STEEP1, SOWAHC, ADAP1, SCRIB, PIK3R4, CXCL2, DNAJA1, COG4, GML, UQCRB, COX4I1, PTAR1, EIF5AL1, PDE12, RAD50,
CKAP2, METTL1, DRAP1, ZNHIT1, RPL7L1, YWHAZ, ANKRD49, FARS2, INTS4, RANBP1, SLC33A1, CEP85, CEP55, ASF1B, GTPBP10, METTL17, GRSF1, GOT2, SLIRP, TUBE1, TIMM17A, YAP1, PTTG1, MIMS1, MTG1,
HDAC1, ARID1B, USE1, C17orf58, MRPL11, FOSL2, NPM1, TIMM50, CD151, ORC2, RHPN1, HRAS, PPARGC1B, RPL15, AARS2, MRPL9, NSUN4, NDUFS7, MCMBP, ERCC6L, VPS16, MRPL54, SNRPD3, ERAL1, TEDC1,
MRPL20, HARS2, MRPL3, SFTA2, NDUFAF4, INS, MRPL51, QRSL1, EMC1, FLII, NDUFAF7, PNISR, CYB5R4, MRPL24, UTP14A, ZNF91, TAX1BP3, TSEN34, STRIP1, TUBD1, NDUFB1, CTC1, MTIF2, CACNB3, LENG8,
POM121, CYB5B, TRIT1, MRPL17, FCGR1A, UBE3D, NDUFV2, RTRAF, LST1, TNPO1, SNRPA, NDUFC1, COG5, HSD17B10, NDUFA13, TEDC2, MARCHF6, NDUFB11, MRPS30, CEPT1, GATB, C9orf78, VPS29, REV3L, ENSA,
COA6, H4C5, GRAP, NFU1, KMT2A, LARS2, SMIM3, SMG1, NDUFS2, PTCD1, SNX17, RTN3, NDUFA6, HSP90AB1, GFM1, DLST, PDCD6IP, MTRF1L, FBXO11, VEZT, SSBP3, TMEM41B, POT1, NDUFA9, CRAMP1,
DPY30, PCYT2, TPRKB, MRPS26, SUMO2, ALDOC, ZNF593, NME6, COASY, MRPS18B, UGP2, DOLPP1, VMA21, RPL23A, H1-2, ADAT2, PRRC2A, MRPL44, ARHGEF7, VTI1B, TSFM, GFM2, PRAMEF18, MRPL46, MRM2,
CXADR, OR1E2, BCS1L, MRPL15, WRN, HIGD2A, KRTAP4-3, XRCC2, RTTN, KDM8, AURKAIP1, ELF2, MRPS2, LRRC37B, NDUFAF3, FOXM1, GPATCH1, H2AC21, H2BC14, IDH3A, RPL6, LENG1, ISCA1, MICOS10, ZBTB7A,
DICER1, MRPL2, PCNP, ECSIT, GADD45GIP1, UBE2V1, TXNRD1, LSM12, NDUFA8, TP63, MRPL47, NDUFB4, FASTKD5, EFR3A, PDPR, NFATC2IP, TWNK, COX5B, CYC1, MRE11, COG6, UBIAD1, NDUFA10, NDUFV1, PNKP,
OR5AU1, STN1, NOA1, TGIF1, DSTN, MRPL58, KPNA2, NDUFA1, HNRNPR, STX4, FBLIM1, MRPL52, HEXIM1, RPUSD4, ANHX, G6PD, SMG8, RMND1, ZFC3H1, THAP5, SPRR1B, STIP1, TCERG1, HSD17B12, GET1,
MRPL12, RBM18, TIPRL, GOLGA8N, MRPL18, WDR36, ARL10, BRD2, EARS2, FANCM, COQ2, NSMCE1, HBS1L, NDUFS1
